# GO0043030 regulation of macrophage activation

Organism: Homo sapiens
Source: miEAA, miRWalk GO mature

microRNAs (11):
- hsa-miR-106b-5p
- hsa-miR-124-3p
- hsa-miR-153-3p
- hsa-miR-320a-3p
- hsa-miR-335-5p
- hsa-miR-451a
- hsa-miR-615-3p
- hsa-miR-7-5p
- hsa-miR-744-5p
- hsa-miR-769-5p
- hsa-miR-92a-3p
